Disease: developmental and epileptic encephalopathy 52
Species: Xenopus laevis
Database: Alliance of Genome Resources disease annotations
Description: A developmental and epileptic encephalopathy characterized by infantile onset of refractory seizures and global neurological development delay, and intellectual disability that has material basis in homozygous or compound heterozygous mutation in the SCN1B gene on chromosome 19q13.
Identifier: DOID:0080455
Synonyms: DEE52; early infantile epileptic encephalopathy 52; EIEE52
Parent terms: is a early infantile epileptic encephalopathy; is a autosomal recessive disease; is a developmental and epileptic encephalopathy
Evidence codes: IEA electronic annotation

Associated genes (2):
- scn1b.L (sodium channel, voltage gated, type I beta subunit L homeolog): implicated via orthology, IEA based on SCN1B (Hsa)
- scn1b.S (sodium channel, voltage gated, type I beta subunit S homeolog): implicated via orthology, IEA based on SCN1B (Hsa)
